# GTP-dependent protein binding

Organism: Drosophila melanogaster
Source: Gene Ontology annotations
Aspect: molecular function
Evidence codes: IDA direct assay; IPI physical interaction

Binding to a protein or protein complex when at least one of the interacting partners is in the GTP-bound state.

Genes annotated directly (3):
- Rilpl (Rab interacting lysosomal protein like): enables, IPI with Arl8 PMID:30115618
- unc-104 (uncoordinated-104): enables, IPI with Arl8 PMID:30174114
- atl (atlastin): enables, IDA (has input atl; part of membrane fusion) PMID:36129776

Identifier: GO:0030742
Parent terms: is a protein binding
